RHOB (Homo sapiens): relations recorded in MSigDB transcription factor motif sets

RHOB has its expression controlled by AR; CEBPA; CEBPB; EGR1; EGR4; FOXL1; FOXO4; HNF4A; LEF1; MAZ; MECOM; PBX1; POU2F1; SOX5.